# postsynaptic membrane organization

Organism: Drosophila melanogaster
Source: Gene Ontology annotations
Aspect: biological process
Evidence codes: IEA electronic annotation; IMP mutant phenotype

A process which results in the assembly, arrangement of constituent parts, or disassembly of a postsynaptic membrane, the specialized area of membrane facing the presynaptic membrane on the tip of the nerve ending and separated from it by a minute cleft (the synaptic cleft).

Genes annotated directly (4):
- Fur1 (Furin 1): involved in, IMP PMID:25723514; IEA
- Neto (Neuropilin and tolloid-like): involved in, IMP PMID:25723514
- Ten-a (Tenascin accessory): involved in, IMP PMID:22426000; IEA
- Ten-m (Tenascin major): involved in, IMP PMID:22426000; IEA

Further genes annotated to more specific terms (8):
Smn, Nlg1, Nlg3, pod1, cin, Nlg2, Nrx-1, Nlg4

Identifier: GO:0001941
Synonyms: post-synaptic membrane organization; postsynaptic membrane organisation
Parent terms: is a membrane organization; part of postsynapse organization
Child terms with annotated genes: glycine receptor clustering (1); postsynaptic membrane assembly (5); gamma-aminobutyric acid receptor clustering (1); AMPA glutamate receptor clustering (2)
